Organism: Homo sapiens
Source: PathWhiz, Enrichment Map gene sets

Genes (14):
- UGP2 (UDP-glucose pyrophosphorylase 2)
- PYGL (glycogen phosphorylase L)
- GPI (glucose-6-phosphate isomerase)
- SI (sucrase-isomaltase)
- AGL (amylo-alpha-1,6-glucosidase and 4-alpha-glucanotransferase)
- GCK (glucokinase)
- UGDH (UDP-glucose 6-dehydrogenase)
- Ugt2b1
- Amy2
- PGM1 (phosphoglucomutase 1)
- HK2 (hexokinase 2)
- GYS2 (glycogen synthase 2)
- PGM2L1 (phosphoglucomutase 2 like 1)
- GUSB (glucuronidase beta)

Pathway: Glycogen Synthetase Deficiency
Identifier: PW122096
